Disease: X-linked congenital bilateral absence of vas deferens
Species: Xenopus tropicalis
Database: Alliance of Genome Resources disease annotations
Description: A congenital bilateral absence of vas deferens that has material basis in mutation in the ADGRG2 gene on chromosome Xp22.13.
Identifier: DOID:0111863
Synonyms: ADGRG2-RELATED CONDITION; CBAVDX; congenital bilateral aplasia of vas deferens, X-linked
Parent terms: is a congenital bilateral absence of vas deferens
Evidence codes: IEA electronic annotation

Associated genes (1):
- adgrg2 (adhesion G protein-coupled receptor G2): implicated via orthology, IEA based on ADGRG2 (Hsa)
